Organism: Homo sapiens
Source: ChEA3 tissue library, fibroblast
Content: genes co-expressed with the factor in samples of this tissue

Co-expressed genes (300):
ZNF658B, RP11-38C17.1, RPEP3, RPS12P2, MATR3, MTCYBP32, CSRNP3, KIDINS220, RP11-686D22.6, SF3B1, KRT18P45, CEP85L, ATP6V1G1P4, DDX11L16, MYT1L, ZNF771, NRSN1, HFM1, BIRC6, BCL2L1, OR1F1, RANBP2, PHF3, MEAF6P1, GAGE12B,
AP001331.1, SNAP25, LNPEP, DST, CLASP2, FBXO28, LIN7A, RBM22, GPRIN3, RLIM, APC, KRT18P49, RALGAPA1, PIP4P1, RLF, AGAP1, IGF1, RP11-730A19.9, APPBP2, RPL30P13, RUFY3, HLF, TTBK1, SYT1, ZC3H6,
XPR1, RP11-1012A1.7, SLC4A10, PPM1L, KIF5C, SYP, RP11-463M14.1, MAN1A2, BLTP1, MIER3, GRM5, DCLK1, RMND5A, TRIM9, RANP4, DUSP26, PCSK1N, FAT3, PEG10, ZNF91, RGS9BP, ZBTB33, ZNF708, MED13, KIFAP3,
ZFR, NCOA1, HERC1, EFNA3, MRPS21P6, AC009474.2, MTCL3, BRWD1, SBF2, RP11-1079K10.1, CNTN1, DDHD1, ABCD2, TET2, NCAM2, FBXL21P, HECTD1, OR7A19P, LSM11, PTPN4, SNAP91, SCAF8, KLHL11, MGA, ZNF776,
TMOD2, CLTC, LIPI, ZSWIM2, ALG10B, DICER1, USP9YP25, SRGAP3, ZNF429, VPS41, ZNF138, PAIP1, TXLNB, CAND1, RPL31P47, SPG11, CTC-461H2.2, SYNE1, DUSP8, CLCN4, ZBTB37, PPP1R15B, JMY, APPL1, TRIM23,
GABPB1, CRY2, CYFIP2, NBEA, RPL12P7, RC3H2, SH3BGRL, BCLAF1, SECISBP2L, OXR1, SOCS4, STMN4, OR4X2, CPE, RPSAP64, PCLO, RRAGD, NAP1L2, UBR5, AC005351.1, HEATR5B, PPARGC1A, AP5S1, RP4-777G9.1, SLC7A14,
TRIQK, LRRC40, AC008264.4, GRIA2, NLGN1, CENPBD2P, BDP1, RGPD5, KRTAP5-2, RPL21P24, AC012078.2, SYT11, CTD-2583A14.10, ATRX, LMTK2, RAPGEF4, UBC, NSG2, RP5-1163L11.2, TAOK1, RIMBP2, ZNF529, SCRT1, PCDHAC1, FOXK1,
RANBP6, PANK3, AKAP11, ALMS1P1, BRINP2, CTNNB1, SLF2, TRIM37, BLTP3B, AKAP9, PKIA, R3HDM2P1, RP11-12A20.10, RARB, SEPTIN7, DOP1A, SESN3, MSANTD4, BX004987.1, LRRC7, ASTN1, REV3L, CPEB4, RABEP1, FEM1B,
MAPK10, NUDCD3, CEP290, DDX6, DNM3, MIA3, TRIM35, SPTBN1, FBXW7, RP4-597J3.1, SCAMP5, AZIN1, RBM43P1, SPATA31E1, KB-1247B1.1, SAMD8, PIK3R1, LMBR1, TTC3, SCN2A, SETX, STXBP6, LINGO4, HNRNPC, NIP7P3,
KIF1A, RP11-321E8.8, NAA30, FAM13C, AC013429.5, EXOC4, ZNF274, ZNF770, KBTBD11, SPCS2P3, ATP6V1G2, CHD9, HDAC9, ZNF14, RO60, GASK1B, RRM2B, TAFA2, HOMER1, RP1-190J20.2, LMTK3, ATP6V0E2, KIF1B, DUX4L8, CAMK4,
ASH1L, SLC30A9, ZNF644, RPL12P47, DYRK2, DTX3, SMAD5, BTBD8, ARHGAP5, PSD3, FBXO21, RRN3, ATG14, DLX1, SLC23A2, ANK2, RP11-366L18.1, CIPC, VCPIP1, FBXL5, ZNF451, TMEM170B, REPS1, KIF3A, DOCK3,
ZFAND6, TRAPPC8, SACS, PCTP, RP13-15M17.1, MIS12, ADGRB3, COL25A1, PPFIA2, NRXN2, MRPS30, RP11-269G24.8, STRADB, KDM5B, ATP5F1B, TULP4, ZNF225, CHCHD4P2, KLHL7, HNRNPA3P9, HSPA4L, WDFY3, PPM1D, ATM, LRBA

Transcription factor: ZNF658 (zinc finger protein 658)
